Transcription factor: Erg (ETS transcription factor) (part 2 of 7)
Species: Mus musculus
Database: UniBind robust binding sites
Method: ChIP-seq peaks with a well-placed motif match, within 1000 bases of a transcription start site; from most of the collection's experiments

Genes with a site, most supported first, continued:
Keap1, Smarca4, Prkcsh, Odad3, Dpy19l1, Septin7, St3gal4, Ccdc15, Msantd2, Tbrg1, Rps25, Trappc4, Pcsk7, Rnf214, Pafah1b2, Zpr1, Bud13, Sdhd, Timm8b, Atm, Npat, Fbxo22, Neil1, Cox5a, Scamp2,
Edc3, Stoml1, Bbs4, Lrrc49, Fem1b, Trip4, Csnk1g1, Rps27l, Bnip2, Gm28731, Gtf2a2, Rsl24d1, Cox7a2, Copb2, ENSMUSG00000051074, Nck1, Mrpl3, Aste1, Nek11, Atp2c1, Rpl29, Tusc2, Hyal3, Naa80, Usp4,
Klhdc8b, Ccdc71, Usp19, Impdh2, Slc25a20, Shisa5, Trex1, Smarcc1, Lrrfip2, Pdcd6ip, Cmc1, Gm17399, Gorasp1, Ttc21a, 1700020M21Rik, Nktr, Otud5, 1810030O07Rik, Steep1, Ndufa1, Rnf113a1, Thoc2, Xiap, Rap2c, Fmr1,
ENSMUSG00000098736, Vma21, Bcap31, Abcd1, Idh3g, Ssr4, Hcfc1, ENSMUSG00000015290, F8, Fundc2, Prkx, Eif2s3x, Las1l, Pdzd11, Kif4, Rlim, Abcb7, Pbdc1, Atp7a, Pgk1, Cstf2, Morf4l2, Slc25a53, Nxt2, Alg13,
Apex2, Ribc1, Smc1a, Kdm5c, Mbtps2, Rps6ka3, Bclaf3, Msl3, Hccs, Gm15246, Mrpl15, Tcea1, Atp6v1h, Snhg6, Cops5, Cspp1, Terf1, Mcm3, Lmbrd1, Zfp451, Arhgef4, Smim39, Arid5a, Mrpl30, Mitd1,
Tex30, Nemp2, Coq10b, ENSMUSG00000103030, Bzw1, Clk1, Ndufb3, Hycc2, Wdr12, Mettl21a, Gm28982, Idh1, Lancl1, Bard1, Aamp, Pnkd, Rnf25, Stk36, Dock10, A630001G21Rik, Itm2c, Gm28199, Lrrfip1, Capn10, Pask,
Ppp1r7, Ing5, Ralb, Steap3, Ccdc93, Ccnt2, 2900009J06Rik, Eif2d, Rbbp5, 6030442K20Rik, Rabif, Ube2t, Timm17a, Camsap2, Ddx59, 9230116N13Rik, 2810414N06Rik, Edem3, Rgl1, Arpc5, Dhx9, Fam20b, 4930523C07Rik, ENSMUSG00000104111, Scyl3,
Tiprl, Mpc2, Dcaf6, Pou2f1, Gm26665, Pogk, Aldh9a1, Gm6345, Cfap126, Arhgap30, Exo1, Cep170, Sdccag8, Ahctf1, ENSMUSG00000073486, Acbd3, Gm38293, Degs1, Mia3, Gm38161, Mthfd1l, Ulbp1, Lrp11, Nup43, Gm40614,
Cenpw, Tspyl1, Zbtb24, Atg5, Gcc2, Sar1a, ENSMUSG00000112581, Hk1, Hk1os, Vps26a, Dna2, Ctnna3, Zwint, Snrpd3, Gucd1, Trappc10, Polrmt, Sbno2, Midn, Gamt, Uqcr11, Ap3d1, Timm13, Zbtb7a, Apba3,
Cactin, BC025920, Gm4924, Txnrd1, Gm37908, Ric8b, Prdm4, Ttc41, Utp20, Dusp6, Cep290, Tmtc3, Rab21, ENSMUSG00000112301, Tmem19, Yeats4, Gm48772, Mdm2, Helb, Pip4k2c, Ddit3, ENSMUSG00000092384, LOC139637967, Arhgap9, Rnf41,
Cdk2, Ormdl2, Sarnp, Bloc1s1, Patz1, Limk2, Morc2a, Tug1, Pes1, Nf2, Polm, Ogdh, Gm24000, Ppp3r1, Rab1a, Cct4, Fancl, Cfap36, Acyp2, Mat2b, Gm12148, Cyfip2, Zfp62, Gm12195, Ppp2ca,
ENSMUSG00000093006, Uqcrq, Rad50, Sap30l, 2010001A14Rik, Trim11, 2310058D17Rik, Pemt, Drg2, Cox10, ENSMUSG00000087497, Elac2, Rpl26, Slc25a35, Mpdu1, Mir1934, Tnfsf13, Plscr3, Acap1, Prpf8, Dhrs13, Dhrs13os, Flot2, Traf4, Wsb1,
Tefm, Zfp207, Aatf, Usp32, Dhx40, Ppp1r9b, Kat7, Gm11520, Spop, Nfe2l1, Sp2, Gm11532, Kpnb1, Socs7, B230217C12Rik, Fbxo47, Gm11630, Mien1, Gm12352, Stat5a, Psmc3ip, Nbr1, Brca1, Tmub2, Atxn7l3,
Nmt1, Spata32, Gosr2, C130046K22Rik, ENSMUSG00000106014, Dcaf7, Taco1, ENSMUSG00000085255, Smarcd2, Ern1, Pecam1, 1810010H24Rik, Gna13, Gm11696, Arsg, Slc16a6, Slc39a11, Nat9, Slc38a12, Nt5c, Jpt1, Recql5, Sap30bp, H3f3b, Unc13d,
Wbp2, Trim65, Fbf1, Srsf2, Mfsd11, Tmc6, Cbx8, Hgs, Arl16, Gps1, Rfng, Rab10os, Rab10, Cpsf3, ENSMUSG00000062352, Iah1, ENSMUSG00000113669, Rnaseh1, Trappc12, Eipr1, Hbp1, Ccdc71l, Mettl28, Srp54a, Ppp2r3c,
Prorp, Vcpkmt, Trmt5, Slc38a6, Wdr89, Zbtb25, Zbtb1, Fntb, Churc1, Dcaf5, Riox1, Gm26571, Mideas, Fcf1, Arel1, ENSMUSG00000088403, Tmed8, Samd15, Tshr, Cep128, Ptpn21, Efcab11, Tdp1, Dglucy, Golga5,
Ppp2r5c, Gm19605, Coa8, Bag5, 5033406O09Rik, Tasor2, Heatr1, B3galnt2, Rala, ENSMUSG00000113528, Pgbd1, ENSMUSG00000085788, Zfp322a, H3c7, Gmnn, Uqcrfs1, Serpinb6a, Ripk1, ENSMUSG00000114732, Snrnp48, Ranbp9, Tpmt, Kdm1b, Cks2, Sfxn1,
Lman2, ENSMUSG00000098328, Idnk, Gm48295, Ubqln1, Gm47918, Cdk20, ENSMUSG00000113696, Zfp369, Rsl1, Clptm1l, Trip13, Brd9, ENSMUSG00000114554, Cetn3, ENSMUSG00000097793, Atg10, Msh3, Dhfr, Zfyve16, Serinc5, Homer1, Hexb, Fcho2, Tnpo1,
Kdg4, Gm41043, Pik3r1, Nln, Sgtb, Ppwd1, Cenpk, Depdc1b, ENSMUSG00000090358, Rpp14, Fhit, Ube2e1, Ppp3cb, 1810062O18Rik, ENSMUSG00000099966, Samd8, ENSMUSG00000104183, Bap1, Phf7, Ankrd28, Ghitm, Gnpnat1, Gm49342, Pnp, Tox4,
Rab2b, Dad1, Abhd4, Lrp10, ENSMUSG00000115767, Psmb5, Ngdn, Mphosph8, Btf3-ps18, Cab39l, Setdb2, Mtmr6, Hmbox1, Ints9, Extl3, Bnip3l, ENSMUSG00000114446, Itm2b, ENSMUSG00000088971, Fbxl3, Ttc33, ENSMUSG00000087532, Dap, Ropn1l, Gm49208,
Marchf6, Zfp706, Gm26766, Gm49077, Azin1, Rad21, Ext1, Atad2, Rnf139, Gm49356, Tmem71, Phf20l1, Trappc9, Gfus, Ccdc166, Gpaa1, Sharpin, Maf1, Rpl8, Eif3d, Ift27, Nol12, Ep300, ENSMUSG00000080527, ENSMUSG00000103520,
Desi1, Gm20324, Trmu, Gm49548, Creld2, Alg12, Tubgcp6, ENSMUSG00000118456, Twf1, Pced1b, Lmbr1l, Tmbim6, Cox14, Tmt1a, Cela1, Map3k12, Coro7, Eef2kmt, Cpped1, Prkdc, Mcm4, Spidr, Ppm1f, Rimbp3, Alg3,
Eef1akmt4, Eef1ece2, Vps8, Eif4a2, Ccdc50, Lsg1, Nrros, Dynlt2b, Hspbap1, Eaf2, Hcls1, Cip2a, Dzip3, Tomm70a, 4930453N24Rik, Samsn1, Gm49704, Scaf4, Urb1, Cfap298, ENSMUSG00000116607, Gart, Itsn1, Cryzl1, B230307C23Rik,
ENSMUSG00000097874, ENSMUSG00000085705, Zfp13, Pdpk1, Tedc2, E4f1, Zfp598, Rps2, Snora64, Snora78, ENSMUSG00000090101, Wdr24, Rab40c, Axin1, Luc7l, Ergic1, Itpr3, Mtch1, Cyp4f16, Cyp4f13, Zfp563, Dhx16, Hsp90ab1, Mea1, Klhdc3,
Pex39, Rpl7l1, Ccnd3, Tbc1d5, Kat2b, Chaf1a, Mydgf, Ranbp3, Khsrp, Ankrd12, Ddx11, Ttc7, 4833418N02Rik, Fbxo11, Mtpap, Zfp438, Wac, ENSMUSG00000117505, Rock1, Riok3, Mapre2, Zscan30, Rmp24, Pik3c3, Polr2d,
Gm26533, Iws1, Wdr36, Brd8, Kif20a, Yipf5, Lars1, Rbm22, Tcof1, Hmgxb3, Slc26a2, Fech, Nars1, Malt1, Smad4, Ier3ip1, ENSMUSG00000117732, Haus1, F830208F22Rik, Epg5, Rbfa, Slc66a2, Zfp236, Gm10524, 4930445N18Rik,
ENSMUSG00000024869, Nudt8, 4833408A19Rik, Pcx, Ccs, Ccdc87, Mus81, Rela, Sipa1, Scyl1, Ehd1, Gm14963, Fkbp2, Dnajc4, Snora57, 1810009A15Rik, Mir5136, Gm49416, Ganab, Mta2, Eef1g, Gm50345, Tmem216, Mrpl16, Osbp,
Fam111a, Zfp91, Lpxn, Gm44505, Psat1, Gcnt1, Jak2, Pten, Cutc, Cox15, Poll, Dpcd, Pprc1, Nolc1, Xpnpep1, Eif3a, Dclre1c, Mcm10, Camk1d, Arhgap21, Gm13375, Spopl, Pnpla7, Mrpl41, Edf1,
Gtf3c5, Rapgef1, Set, Spout1, Nup188, Dolk, Crat, Ptpa, Swi5, Golga2, Ciz1, Slc25a25, Cdk9, Mir2861, Mir3960, Lrsam1, Rpl12, Mapkap1, Hspa5, ENSMUSG00000108210, Psmb7, Acvr2a, Rbm43, Gpd2, ENSMUSG00000054181,
Cfap210, Dcaf17, Mettl8, Scrn3, Cirsr, Wipf1, Cwc22, Dnajc10, Nup35, Calcrl, Ube2l6, Fnbp4, Mtch2, Ddb2, Pex16, Hsd17b12, Cdin1, Gm13977, Srp14, Gm28042, ENSMUSG00000087458, Jmjd7, Vps39, Tmem62, ENSMUSG00000105465,
Zscan29, Secisbp2l, Atp8b4, Mavs, Shld1, Kif16b, Snrpb2, Zfp133-ps, Ralgapa2, Cst3, Acss1, E130215H24Rik, Tpx2, Commd7, Cdk5rap1, Cbfa2t2, Trpc4ap, Edem2, Mmp24os1, Nfs1, Romo1, Norad, Manbal, Ctnnbl1, Dhx35,
Srsf6, Fitm2, ENSMUSG00000053353, Serinc3, 0610039K10Rik, Tomm34, Stk4, Acot8, Zswim3, Gm14321, Adnp, Gnas, Ogfr, Dido1, Slc17a9, Ythdf1, Arfgap1, Fndc11, Tpd52l2, Pex2, ENSMUSG00000088229, C030034L19Rik, Impa1, Snx16, Rbis,
Mfn1, Atp11b, Mccc1, Mccc1os, Zfp267, Cog6, Spart, Tsc22d2, Mbnl1, Gm26850, Tiparp, Kpna4, Nmd3, Tmem154, Fbxw7, Gatb, ENSMUSG00000085527, Mir1905, Arhgef2, Scamp3, Gba1, Dpm3, Flad1, Cks1b, Pygo2,
Pbxip1, Ints3, Ilf2, S100a3, Lysmd1, Scnm1, Tars2, Prpf3, Gm26594, Aph1a, H2ac21, Gm15444, ENSMUSG00000106431, Sec22b, Gm15999, Gstm4, Ampd2, Gm12500, ENSMUSG00000088185, Gm43435, Dbt, Slc35a3, Abcd3, Dnttip2, Snora24,
ENSMUSG00000104960, Lamtor3, Gm43689, Adh5, Rap1gds1, Stpg2, Pdlim5, Pkn2, Gm43646, Sh3glb1, Zzz3, Nsmaf, Otud6b, Ccnc, Fbxl4, Mms22l, Rngtt, Gm11934, Aco1, Dnaja1, Mir207, Tln1, Creb3, Gne, Polr1e,
Trmt10b, Erp44, Invs, Dnajc25, ENSMUSG00000092345, Ptbp3, ENSMUSG00000046145, Snx30, Slc31a1, Fkbp15, Wdr31, Klhl9, Gm26566, Plaa, Ttc4, Scp2, Cc2d1b, Gm12743, Nrdc, Nsun4, Tmem69, Ccdc163, Mmachc, Med8, Szt2,
Elovl1, Ebna1bp2, Cfap57, Ybx1, Gm37817, Meaf6, Gm12932, Zc3h12a, Trappc3, Ago3, Phactr4, Xkr8, ENSMUSG00000081647, Zfp593, Rcan3, Gale, Lypla2, Eloa, Hnrnpr, ENSMUSG00000087943, ENSMUSG00000092909, Gm52956, Casp9, Zbtb48, Acot7,
Wrap73, Tnfrsf14, Faap20, Nadk, Sdf4, B3galt6, Tnfrsf18, Krit1, Ankib1, Armc10, Fbxl13, 5031425E22Rik, Abcf2, Chpf2, Rheb, Prkag2, Gm26608, Insig1, Ube3c, Cenpa, Gm43809, Poln, Haus3, Mxd4, Add1,
Mir7036b, Sepsecs, Smim20, Klf3, Slain2, ENSMUSG00000052154, Tmem165, Cep135, Mob1b, Adamts3, Ccng2, Gbp9, Tmem175, Gak, Zfp605, Gm42797, Kctd10, Ube3b, Taok3, Wsb2, Acad12, Vps29, Rad9b, Anapc7, Gm38102,
Ogfod2, ENSMUSG00000085433, Atp6v0a2, Zfp11, Chchd2, Gm42885, Baz1b, Rhbdd2, Styxl1, Mdh2, Ywhag, Mospd3, ENSMUSG00000105408, Lamtor4, Dnaaf5, ENSMUSG00000086873, Zfand2a, Micall2, Mrm2, Nudt1, Snx8, Lfng, Gm43703, Brat1, Actb,
Rnf216, Zkscan14, Zkscan5, Gtf3a, Pan3, Sdhaf3, Gm26774, Lsm8, ENSMUSG00000106874, Ing3, Gcc1, Chchd3, Trim24, Zc3hav1, Slc37a3, Tpk1, Zfp398, Zfp746, Spmip4, Avl9, Nt5c3, Vmn1r4, Krcc1, Mir8112, Pole4,
Aup1, Htra2, Wbp1, Bola3, Tprkb, Nat8f1, Pcbp1, 1600020E01Rik, Aplf, E230015B07Rik, Rab43, Cnbp, ENSMUSG00000107798, Copg1, Gm45217, Slc25a26, Tamm41, Tmem40, Mbd4, Ift122, Tmcc1, ENSMUSG00000042087, Phc1, Gm16556, Gm5112,
Pex5, Gapdh, Parp11, Rhno1, Foxm1, 2310001H17Rik, Arhgdib, Dera, Cmas, Mrps35, Tsen34, Mboat7, Zfp628, Zfp524, Fiz1, Gm44973, Rps5, Kptn, Mill2, Ccdc61, ENSMUSG00000086533, Six5, Nectin2, Zfp180, Zfp235,
Smg9, Phldb3, Arhgef1, Pou2f2, B9d2, Rab4b, Zfp607b, Zfp84, Zfp790, Lin37, Cox6b1, Gramd1a, Atf5, ENSMUSG00000074141, Nup62, Mir150, ENSMUSG00000110279, Rpl13a, Pih1d1, Aldh16a1, Gys1, Ruvbl2, Sergef, Lrrc28, Chaserr,
Akap13, Pex11a, Wdr93, Cib1, Gdpgp1, Fes, Blm, Iqgap1, Ramac, Il16, Mesd, Gm49493, Zfand6, 2610206C17Rik, Picalm, 2310010J17Rik, Ccdc90b, Ints4, Uvrag, Gm45185, Fchsd2, Arap1, Xntrpc, Rnf121, Xndc1,
Rrm1, Smpd1, Rrp8, Ilk, Mrpl17, Psma1, Tnrc6a, Spns1, Rabep2, Eif3c, Gm25579, Bola2, Slx1b, Aldoa, Pagr1a, Pagr1b, Mylpf, Zfp553, Zfp764l1, Phkg2, Gm28198, Zfp629, Sec23ip, Gm44672, Bub3,
ENSMUSG00000109137, Edrf1, Uros, Bccip, Lrrc27, Stk32c, Gm45328, Cfap46, Gm45785, Pnpla2, Chid1, Tollip, Tspan32os, LTO1, Bc1, Map2k7, Gm49320, Snapc2, Abhd13, Naxd, 2610005L07Rik, Atp7b, Alg11, Mrps31, Gm45453,
Pomk, Fnta, Rnf170, Hook3, Gm45692, Rab11fip1, Eif4ebp1, Ppp2cb, Dctn6, Aga, Psd3, Borcs8, Rfxank, ENSMUSG00000079033, Uba52, Gm45546, Ifi30, ENSMUSG00000110575, Arrdc2, Use1, Mvb12a, Zfp709, Zfp961, Klf2, Tmem38a,
Smim7, F2rl3, Mcm5, Prmt9, Mmaa, ENSMUSG00000097174, Anapc10, Abce1, Mir1668, Mir8111, Mir27a, Mir24-2, Mir23a, Gm26532, Mir3074-2, Mri1, Yju2b, Trmt1, Gadd45gip1, Rad23a, N4bp1, ENSMUSG00000098434, Brd7, Usb1, Zfp319,
Cfap20, Tradd, Fbxl8, ENSMUSG00000104168, Ripor1, Pard6a, Acd, Thap11, Nfatc3, Sntb2, Terf2, Mir7075, Cyb5b, Ap1g1, Gcsh, Hsbp1, Mlycd, Meak7, Zdhhc7, A130014A01Rik, Slc7a5, ENSMUSG00000074052, Tcf25, Arv1, Ttc13,
Cwc15, Kdm4d, Zfp317, Tyk2, Atg4d, Kri1, Gm47772, Aplp2, Nfrkb, Ddx25, Pus3, Stt3a, Gm26787, Hmbs, Hyou1, ENSMUSG00000111088, Slc37a4, Mpzl3, Gm48840, Cep164, Usp28, Pts, Gm47077, Ireb2, Ulk3,
Clk3, Arid3b, Aagab, Iqch, Rpl4, Zwilch, Map2k1, Ppib, Usp3, Mindy2, Gm44503, Dnaaf4, Arpp19, Rwdd2a, Pgm3, Cyb5r4, Syncrip, Plscr1, U2surp, Gm28424, Uba5, Acad11, Pik3r4, Hemk1, Gm20661,
Qars1, Dalrd3, Pfkfb4, Gm38004, Ccdc51, Tma7, Ubp1, Eif1b, D830035M03Rik, 5830454E08Rik, Higd1a, ENSMUSG00000111079, Slc35a2, Pqbp1, Timm17b, Rbm3, Rbm3os, Med14, Gm14634, Uxt, A230072C01Rik, Nkap, Mcts1, Utp14a, Ikbkg,
G6pdx, Nono, Taf1, Chm, Prps1, Tmem164, Vcf2, Phf8, Tceanc, Gm15261, Arfgef1, Ncoa2, Tram2, Gm28287, Ptpn18, ENSMUSG00000100280, Kansl3, Sema4c, Inpp4a, Mrps9, Uxs1, Tpp2, Bivm, Stat1, Gls,
Ormdl1, Pms1, Gm28778, Ankrd44, 1700066M21Rik, 4930558J18Rik, Sgo2a, Orc2, Gm15834, Cflar, Raph1, Klf7, Gm28981, Pikfyve, Xrcc5, Cnppd1, Gm28294, Chpf, Tmem198, Cab39, Cops7b, Inpp5d, Cops8, Hes6, Gm28536,
Pam, Bcl2, Epb41l5, Gm37772, Zranb3, R3hdm1, Mapkapk2, Rassf5, Srgap2, F730311O21Rik, Zbed6, Zc3h11a, Nav1, Dennd1b, Gm37045, Zbtb41, Tpr, Odr4, Rnasel, Gm9530, Tor1aip1, Tor1aip2, Axdnd1, Cop1, Gorab,
Slc19a2, Sft2d2, Creg1, Gm37469, Tmco1, Fcgr3, 4933439K11Rik, Dusp23, Fh1, Cox20, ENSMUSG00000086350, Smyd3, Sccpdh, Sde2, Angel2, Ppp2r5a, Lpgat1, Hhat, Mtrf1l, 4930598N05Rik, Rab32, B230208H11Rik, Tnfaip3, Mtfr2, Med23,
Epb41l2, Arhgap18, Echdc1, ENSMUSG00000110830, Rwdd1, Slc60a2b, ENSMUSG00000097890, Slc60a2a, Fig4, Ak9, Afg1l, Qrsl1, Rtn4ip1, Man1a, Gm16998, Ccdc138, Slc29a3, Sgpl1, D830039M14Rik, Fam241b, Srgn, Herc4, Reep3, Ccdc6, Ube2d1,
Ddt, Icosl, Cstb, Kiss1r, R3hdm4, ENSMUSG00000095615, Cnn2, Dazap1, Mbd3, Rexo1, Klf16, Sppl2b, Lsm7, Gng7, Slc39a3, Eef2, AU041133, Appl2, Tcp11l2, Hsp90b1, ENSMUSG00000092686, Nup37, Parpbp, Eea1, Gm48768,
Tmtc2, Gm15663, Phlda1, Glipr1, Cpsf6, Dyrk2, Hmga2, Gm38289, Tbk1, Kics2, Mirlet7i, ENSMUSG00000112237, Atp23, Ctdsp2, Dtx3, F420014N23Rik, 4921536K21Rik, Dusp18, Mtmr3, Ascc2, Gas2l1, Xbp1, Etaa1, ENSMUSG00000086468, Ugp2,
Gm12043, B3gnt2, Commd1, Commd1b, Ahsa2, 1700030C12Rik, Gm47279, Vrk2, ENSMUSG00000068314, Dock2, Rack1, Gm25296, Tbc1d9b, Canx, Hnrnph1, Hnrnpab, N4bp3, D930048N14Rik, Cdkl3, Mir7671, Lyrm7, Tnip1, Ccdc69, Mfap3, Fam114a2,
Zkscan17, 4933439C10Rik, Flcn, ENSMUSG00000087249, Nt5m, Rai1, 4930412M03Rik, Flii, Shmt1, Specc1, Ncor1, Trpv2, Lrrc75a, Mmgt2, Ndel1, Ctc1, Aurkb, Borcs6, ENSMUSG00000072809, Cntrob, Trappc1, Gm12309, 9230020A06Rik, Spns3, Ube2g1,
Ankfy1, Wdr81, Mir22hg, Myo1c, Blmh, Ssh2, Git1, Nek8, Tlcd1, Bltp2, Unc119, Nlk, Lgals9, ENSMUSG00000085941, Rab11fip4os1, ENSMUSG00000084969, Rnf135, 5730455P16Rik, Psmd11, Rffl, Mrm1, Rnft1, Trim25, Pctp, Utp18,
Mbtd1, Dlx4, Tac4, Zfp652, Gngt2, ENSMUSG00000085578, 4833417C18Rik, Ube2z, ENSMUSG00000085586, ENSMUSG00000093004, Pip4k2b, Mir8102, Snora21, Rpl23, Cdk12, Wipf2, Hap1, Ghdc, Stat5b, Naglu, 4930417O22Rik, Dusp3, Cfap97d1, G6pc3, Gpatch8,
Kif18b, Hexim1, Map3k14, ENSMUSG00000078635, Arhgap27, ENSMUSG00000085733, Kansl1, Itgb3, Limd2, ENSMUSG00000075480, Strada, Ftsj3, Psmc5, Snord104, Gm22711, ENSMUSG00000105884, Nol11, Pitpnc1, Map2k6, Cdc42ep4, Kctd2, Atp5pd, Gga3, Mrps7, Slc25a19,
Llgl2, Unk, Acox1, Ten1, Ubald2, Sec14l1, Septin9, Afmid, Tk1, Cyth1, Cant1, Rnf213, Aatk, Tepsin, Ndufaf8, Mir6935, Actg1, 0610009L18Rik, Nploc4, Pcyt2, Cybc1, Dtnb, Itsn2, Gm3625, Hs1bp3,
Pum2, Ddx1, Pdia6, Gm49326, Ywhaq, Gm4419, Pik3cg, Etv1, Ifrd1, Gm7008, Mir1938, Dock4, Zfp277, Scfd1, Baz1a, Ralgapa1, ENSMUSG00000046747, ENSMUSG00000092949, Pnn, Mia2, Fancm, Gm47870, Mis18bp1, Sav1, Nin,
Pygl, Frmd6, ENSMUSG00000113900, Ppp2r5e, Tmem229b, Plekhh1, Pigh, Vti1b, Zfyve1, Rbm25, Papln, Numb, Zfp410, Gm47484, Rnf113a2, Abcd4, Ltbp2, Eif2b2, Irf2bpl, Snw1, Adck1, Gm5655, Sel1l, Cpsf2, Ndufb1,
Rin3, Itpk1, Syne3, Papola, Atp5mj, Clba1, ENSMUSG00000053499, Pfkp, Ggps1, AW209491, Inhba, Yae1d1, Gm48778, Zkscan4, Zfp184, Gm11280, C230035I16Rik, ENSMUSG00000104750, H3c6, H2bc4, H2ac6, Mrs2, E2f3, Fars2, Lyrm4,
Gm29458, Rreb1, Txndc5, ENSMUSG00000114638, Tmem170b, Tbc1d7, Sirt5, Gm33195, Mylip, Cenpp, Nol8, Fbxw17, Zfp346, Smad5, ENSMUSG00000098614, ENSMUSG00000098732, Qng1, Golm1, ENSMUSG00000076246, Zfp935, Gm47602, Uqcrb, Ramacl, Zfp457, Zfp456,
Gm28041, Zfp429, Tent4a, ENSMUSG00000112964, Zfp825, Gm49763, Erap1, Cast, Arrdc3, ENSMUSG00000089827, ENSMUSG00000093106, Ap3b1, Gm9776, Iqgap2, Poc5, Ccdc125, Cd180, Erbin, Pde4d, Mir1904, Gpbp1, Gm15326, Emb, Gm17509, Zbtb35,
Mrps16, Pofut4, Gm26660, Arhgef3, Gm49616, Tasor, Actr8, Rft1, Glt8d1, Spcs1, Pbrm1, Gnl3, Uqcc5, Ncoa4, Ccser2, Ero1a, Psmc6, Ddhd1, Mir5131, Dlgap5, Ktn1, Naa30, Parp2, Rpph1, Supt16,
ENSMUSG00000097533, Ajuba, Thtpa, Psme1, Parp4, Cpap, Zmym5, 2410022M11Rik, Eef1akmt1, 1700039M10Rik, Lats2, Gm49361, Micu2, ENSMUSG00000097303, Rcbtb1, Sacs, Ppp2r2a, Kctd9, Cdca2, Fhip2b, Xpo7, Rcbtb2, Vwa8, Naa16, Kbtbd6,
Tdrd3, Bora, Mzt1, Mir5130, Kctd12, Cln5, Spry2, Tgds, Rictor, Myo10, Retreg1, Ank, Pabpc1, Atp6v1c1, Oxr1, Ebag9, Trps1, Mir1907, Med30, Taf2, Zhx2, Derl1, Ntaq1, Asap1, Sla,
Chrac1, Ptk2, Gm49066, Slc45a4, Arc, ENSMUSG00000100880, ENSMUSG00000099034, Gsdmd, Sack1h, Hgh1, Mroh1, Cpsf1, Tonsl, Slc33a2, Zfp251, Zfp647, Myh9, Gm22107, Gm49694, Rac2, Gm36738, Cyth4, Gga1, Sh3bp1, Eif3l,
Micall1, Apobec3, Tab1, Mrtfa, Zc3h7b, Polr3h, Pmm1, Smdt1, Ndufa6, Serhl, Poldip3, Rnu12, Tspo, Nup50, Pim3, Ano6, ENSMUSG00000097643, Rapgef3, Tmem106c, Tuba1a, Gm49450, 4930578M01Rik, Tuba1c, Letmd1, ENSMUSG00000097827,
Smagp, Bin2, Spryd3, Zfp740, Espl1, Gm49479, Trap1, Dnaja3, Mettl22, Socs1, Litaf, Bfar, Pphln1-ps1, Mpv17l, Pdxdc1, Cebpd, Dnm1l, Ppil2, Sdf2l1, Snap29, Pi4ka, Lztr1, Med15, Klhl24, Eif2b5,
Dvl3, Gm16618, Senp2, Etv5, Dnajb11, Tbccd1, Lpp, Tnk2, Snx4, Gm15657, Umps, Gm15829, Ccdc14, Golgb1, Gm49599, Ndufb4, Arhgap31, Gtpbp8, ENSMUSG00000087066, Cd47, Nfkbiz, Rpl24, Gm28037, Riox2, Gbe1,
Gm49604, D16Ertd472e, Mir155hg, Mis18a, Il10rb, Dop1b, Hlcs, Vps26c, Gm21926, Scaf8, Arid1b, Snx9, Synj2, Rsph3b, Gm49719, Mpc1, Mrpl18, Tcp1, Zfp160, Zfp677, Zfp229, Zfp947, Zfp994, Gm7072, Zfp946,
ENSMUSG00000098164, Tnfrsf12a, ENSMUSG00000117488, Ccnf, Rnps1, D330041H03Rik, Pgp, Ndufb10, Msrb1, Mettl26, Pigq, Pgap6, Dusp1, Bnip1, Kifc5b, Cuta, Ggnbp1, Bak1, Lemd2, Slc37a1, ENSMUSG00000118295, Brd4, Gm26549, Adamts10, Zfp414,
Abcf1, H2-T24, Ppp1r11, Enpp4, ENSMUSG00000089849, Polh, Xpo5, Cul7, Trerf1, Tfeb, Treml2, Zfp119a, Dpp9, Plin3, Mllt1, Gpr108, Nudt12, Fbxl17, Man2a1, Ppp4r1, Ralbp1, Smchd1, Strn, Cdc42ep3, Rmdn2,
ENSMUSG00000117442, Srbd1, Socs5, ENSMUSG00000117361, Rab18, Mib1, Ss18, Galnt1, Mocos, Tpgs2, AW554918, Epb41l4aos, Gm23639, Reep5, Ctnna1, Spata24, Gm50318, Sting1, Gm41693, Gm50199, Pcdhgc3, Fchsd1, Arap3, Spry4, ENSMUSG00000118257,
Dtwd2, Gm16283, Tnfaip8, Lmnb1, Smim3, Nedd4l, Oacyl, Mppe1, Spire1, Mex3c, Elac1, Dym, Atp5f1a, Adnp2, Nfatc1, Mbp, ENSMUSG00000117888, Rttn, Mir6359, 1810055G02Rik, Gm36608, ENSMUSG00000117739, Kmt5b, Tcirg1, Aldh3b1,
Unc93b1, Ankrd13d, Brms1, Rab1b, Fibp, Ap5b1, Ehbp1l1, Gm16538, Malat1, Gm37376, Arl2, Rasgrp2, Prdx5, Trmt112, Ppp1r14b, Fermt3, Naa40, Polr2g, Eml3, Rom1, Ostf1, Nmrk1, Klf9, Smc5, Tjp2,
Smarca2, Glis3, Plpp6, Spata6l, Cd274, Ermp1, Uhrf2, Rnls, Stambpl1, Ifit2, Kif20b, Cpeb3, Marchf5, Cep55, ENSMUSG00000069554, Pik3ap1, Pgam1, R3hcc1l, Dnmbp, Cwf19l1, Slf2, Mrpl43, Twnk, Fbxw4, Oga,
Hps6, Nfkb2, Actr1a, Arl3, Sfxn2, ENSMUSG00000092966, Itprip, ENSMUSG00000097636, Pdcd4, Fhip2a, B230217O12Rik, Grk5, Taf3, ENSMUSG00000103570, Pfkfb3, Il15ra, Vim, ENSMUSG00000086340, Mir7655, Apbb1ip, Nrarp, Tprn, Uap1l1, Paxx, C8g,
Fbxw5, Agpat2, Rexo4, Olfm1, Mrps2, Ddx31, Gtf3c4, Odf2, Sptan1, Tbc1d13, Sh3glb2, BC005624, Usp20, Ptges2, Zbtb34, Gapvd1, Rabepk, Phf19, Gm13448, ENSMUSG00000083533, Cntrl, Gsn, Ggta1, Zeb2, Nmi,
Nr4a2, Marchf7, Rbms1, Galnt3, Gm28638, Dync1i2, Map3k20, Ift70a1, Plekha3, Ube2e3, Nckap1, Itgav, Btbd18, Selenoh, Med19, Tmx2, Gm28635, Timm10, Madd, Ambra1, Prdm11, Accs, Traf6, Trim44, Caprin1,
Rcn1, Arl14ep, Dph6, Gm13972, Fam98b, Ankrd63, Plcb2, Inafm2, Chst14, Rtf1, Ehd4, Tubgcp4, Pdia3, Catsper2, Dtwd1, Blvra, Ncaph, Itpripl1, Dusp2, Mtln, Morrbid, AI847159, Pank2, Rnf24, Polr3f,
Dzank1, Dtd1, Naa20, Kiz, Thbd, Gzf1, Gins1, Nsfl1c, Xkr7, Zfp341, ENSMUSG00000097602, Dynlrb1, Aar2, Dlgap4, Rpn2, Mroh8, Blcap, Ppp1r16b, Zhx3, Stau1, B4galt5, Cebpb, Pard6b, Ctsz, Prelid3b,
Taf4, 4921531C22Rik, Gm17180, Ppdpf, Samd10, Rgs19, Skil, Zmat3, Dcun1d1, ENSMUSG00000085655, Anxa5, 1810062G17Rik, Mir7009, Rab33b, Gm38160, Exosc8, Alg5, ENSMUSG00000106553, Mir8120, Lekr1, Lxn, Mfsd1, Golim4, Gm37256, Etfdh,
4930579G24Rik, Tlr2, Tmem131l, Mnd1, ENSMUSG00000106508, Etv3, Arhgef11, ENSMUSG00000093230, Pear1, Mrpl24, Mettl25b, Isg20l2, Iqgap3, Glmp, Slc25a44, Sema4a, Lmna, Msto1, Rusc1, Muc1, Krtcap2, Trim46, Slc50a1, Hax1, Gm19710,
Slc39a1, S100a13, S100a1, Vps72, Tnfaip8l2, Ecm1, Ciart, Otud7b, H4c14, ENSMUSG00000064796, Terc, Nudt17, Chd1l, Gm43075, Ttf2, Atp1a1, Slc22a15, Cd53, Lamtor5, Cyb561d1, Eeig2, Prmt6, Rtca, Gclm, Tifa,
Sec24b, Cenpe, Nfkb1, Slc39a8, Metap1, Gbp7, 9530052C20Rik, Znhit6, Dnajb4, Fubp1, Usp33, Lyn, Chd7, ENSMUSG00000085558, Plekhf2, Dpy19l4, Tmem67, Rbm12b2, Pip4p2, Decr1, Osgin2, Ripk2, Parail, Tstd3, Pnisr,
Rigi, Fam219a, Atosb, Tesk1, Gba2, Rgp1, Rnf38, Melk, Slc25a51, Tgfbr1, Alg2, Sec61b, Smc2, Smc2os, Pole3, 4933430I17Rik, Tlr4, Cdk5rap2, Kdm4c, ENSMUSG00000085482, Zdhhc21, Snapc3, Ccdc171, Mllt3, Gm12631,
Pgm1, Jak1, Leprot, Oma1, Usp24, Yipf1, Tut4, Txndc12, Spata6, Stil, Rad54l, Rps8, Gm26330, Snord55, Ipo13, Cdc20, P3h1, Scmh1, Exo5, Zfp69, Zmpste24, Ppt1, Mycbp, Thrap3, Tmem35b,
Gja4, Tmem234, Eif3i, Zcchc17, Snrnp40, Ythdf2, Atp5if1, Gm12999, Themis2, Fam76a, Fgr, Map3k6, Slc9a1, Mir5122, Nudc, Arid1a, Rps6ka1, Paqr7, Tmem50a, Rsrp1, Srrm1, Pnrc2, Usp48, Eif4g3, Cda,
Pla2g5, Rcc2, Atp13a2, Crocc, Fbxo42, Spen, Prdm2, Ubiad1, Exosc10, Cenps, Dnajc11, Icmt, Kcnab2, Ski, Prkcz, Mib2, Atad3a, Atad3aos, Cldn12, Rsbn1l, Ptpn12, Tmub1, ENSMUSG00000105858, Agap3, 2900005J15Rik,
1700096K18Rik, Xrcc2, Rbm33, Hadha, Hadhb, AI839979, ENSMUSG00000088514, Ctbp1, Gm43851, ENSMUSG00000097271, Nelfa, Sh3tc1, D5Ertd579e, Rab28, Cpeb2, Dhx15, 9230114K14Rik, Pcdh7, Tlr6, Tmem156, Wdr19, Rbm47, Gm26725, Gnpda2, Snora26,
Dancr, Gm43416, Fip1l1, ENSMUSG00000107061, Rest, G3bp2, Prdm8, Lin54, Wdfy3, ENSMUSG00000106492, Aff1, Zfp644, Gm28039, Btbd8, Atp5me, ENSMUSG00000118523, Fgfrl1, Crlf2, Lhfpl7, Ssh1, Gltp, Tchp, Acads, Rnf10, Sirt4,
Gcn1, Tpcn1, P2rx7, Camkk2, Gm43684, A930024E05Rik, Gm42651, Abcb9, Arl6ip4, Cdk2ap1, Kmt5a, Tmed2, Dhx37, Gm43752, Mrps17, Lat2, Tmem120a, Ift22, Gnb2, Cox19, Iqce, Kdelr2, Gm20635, Arpc1b, Rnf6,
Lnx2, Polr1d, D5Ertd605e, ENSMUSG00000108207, Gm15408, Bet1, C1galt1, Mios, Phf14, Tes, Gm15473, Capza2, Rbm28, Lncpint, 2210408F21Rik, Akr1b10, Stmp1, Kdm7a, Mkrn1, Gm10244, Agk, Gimap9, Hnrnpa2b1, Cbx3, Hoxa11,
ENSMUSG00000098717, ENSMUSG00000098435, ENSMUSG00000098969, ENSMUSG00000098683, Lancl2, Smarcad1, Rnf103, Kdm3a, Dctn1, Spr, ENSMUSG00000107561, Eefsec, Xpc, Lsm3, Nr2c2, ENSMUSG00000088699, Mtmr14, Vhl, Zfand4, Zfp422, Zfp239, Zfp248, Dcp1b, Ninj2, Gm44148,
Aicda, Apobec1, Necap1, Clec4e, Ptpn6, Gm20531, Atn1, Gm45234, Spsb2, ENSMUSG00000030337, Ltbr, ENSMUSG00000101191, Gm47861, Strap, Etfrf1, Dnai7, Fgfr1op2, Ints13, Klhl42, Ccdc91, ENSMUSG00000072660, Leng1, Gm15929, Ube2s, Zfp444,
Zfp28, Zfp606, Lig1, Zswim9, Inafm1, Fbxo46, Opa3, Vasp, Gm44698, Polr1g, Relb, Tomm40, Lncob1, Gm44659, Gsk3a, Cic, Dmac2, Tgfb1, Egln2, Gmfg, Samd4b, Mrps12, Sars2, Sirt2, Nfkbib,
Rasgrp4, Fam98c, ENSMUSG00000099098, Yif1b, Spint2, Zfp420, Capns1, 1700020L13Rik, Wdr62, Alkbh6, E130208F15Rik, Nfkbid, Fxyd5, Gm12758, ENSMUSG00000086526, ENSMUSG00000097509, Nudt19, 1600014C10Rik, Zfp939, ENSMUSG00000046372, Zfp619, Zfp175, 2310002F09Rik, 1700008O03Rik, Fuz,
Scaf1, Rras, Gm45713, Flt3l, Ppfia3, Mtag2, Gm45619, Snrnp70, Dbp, Cyth2, Gm45444, Ldha, Mrgpra9, Cyfip1, ENSMUSG00000108620, Tm2d3, Gm44752, Lrrk1, Mrps11, Mrpl46, Mfge8, Zfp710, Sema4b, Gm45206, Gm44899,
ENSMUSG00000109383, Tlnrd1, Hikeshi, Pcf11, Ddias, Nars2, C230038L03Rik, Clns1a, Rsf1os2, Emsy, Kcne3, Gm44545, ENSMUSG00000073985, Trim68, Trim34a, Eif3f, Ampd3, Eif4g2, Gm45614, Copb1, Pik3c2a, ENSMUSG00000108461, Smg1, 4930583K01Rik, Itpripl2,
Coq7, Rexo5, Eri2, Il4ra, Lat, Sh2b1, Apobr, Tbc1d10b, Zfp771, Sephs2, Gm44729, Zfp764, Fbxl19, Hsd3b7, Fus, Pycard, Gm45205, Gm44674, Mcmbp, Fgfr2, Nsmce4a, Abraxas2, Ctbp2, Mki67, Hras,
Lrrc56, Gatd1, Tspan4, Tspan32, Gm14376, Cttn, Tpcn2, Arhgef18, Pnpla6, Mir7654, Ankrd10, Mir7238, Tubgcp3, 4931415C17Rik, Gm10060, Gm21769, Slc25a15, 1810012K16Rik, Gins4, ENSMUSG00000110148, Plekha2, Tacc1, Gsr, Rbpms, Leprotl1,
Vps37a, Cnot7, Lrp2bp, Ankrd37, Acsl1, Irf2, Gm16675, Ing2, ENSMUSG00000074357, Dctd, Hmgb2, Hpf1, Tma16, Zfp930, Gatad2a, Homer3, Fkbp8, Ssbp4, Mpv17l2, Map1s, Jak3, Zfp882, Slc35e1, Med26, Tom1
